# Autoimmune Primary Adrenal Insufficiency

Organism: Homo sapiens
Source: Enrichr library DisGeNET
Set type: genes associated with a disease
Resource: https://www.disgenet.org

Genes (50):
- ABCD1 (ATP binding cassette subfamily D member 1)
- AIRE (autoimmune regulator)
- CD226 (CD226 molecule)
- CD274 (CD274 molecule)
- CIITA (class II major histocompatibility complex transactivator)
- CLEC16A (C-type lectin domain containing 16A)
- CTLA4 (cytotoxic T-lymphocyte associated protein 4)
- CXCL10 (C-X-C motif chemokine ligand 10)
- CYP21A2 (cytochrome P450 family 21 subfamily A member 2)
- CYP27B1 (cytochrome P450 family 27 subfamily B member 1)
- DDC (dopa decarboxylase)
- FCRL3 (Fc receptor like 3)
- FOXP3 (forkhead box P3)
- GAD2 (glutamate decarboxylase 2)
- GNAO1 (G protein subunit alpha o1)
- GPR174 (G protein-coupled receptor 174)
- GSTT1 (glutathione S-transferase theta 1)
- HLA-A (major histocompatibility complex, class I, A)
- HLA-B (major histocompatibility complex, class I, B)
- HLA-C (major histocompatibility complex, class I, C)
- HLA-DOA (major histocompatibility complex, class II, DO alpha)
- HLA-DQA1 (major histocompatibility complex, class II, DQ alpha 1)
- HLA-DQA2 (major histocompatibility complex, class II, DQ alpha 2)
- HLA-DQB1 (major histocompatibility complex, class II, DQ beta 1)
- HLA-DQB2 (major histocompatibility complex, class II, DQ beta 2)
- HLA-DRB1 (major histocompatibility complex, class II, DR beta 1)
- HT (Hashimoto thyroiditis)
- IFIH1 (interferon induced with helicase C domain 1)
- IL2 (interleukin 2)
- IL2RA (interleukin 2 receptor subunit alpha)
- INS (insulin)
- KLK3 (kallikrein related peptidase 3)
- LINC01193 (long independently transcribed non-coding RNA 1193)
- MICA (MHC class I polypeptide-related sequence A)
- MICB (MHC class I polypeptide-related sequence B)
- NFATC1 (nuclear factor of activated T cells 1)
- NR3C1 (nuclear receptor subfamily 3 group C member 1)
- NUDT10 (nudix hydrolase 10)
- NUDT11 (nudix hydrolase 11)
- POMC (proopiomelanocortin)
- PTPN22 (protein tyrosine phosphatase non-receptor type 22)
- RBM45 (RNA binding motif protein 45)
- SGCG (sarcoglycan gamma)
- SH2B2 (SH2B adaptor protein 2)
- SIAE (sialic acid acetylesterase)
- SUMO4 (small ubiquitin like modifier 4)
- TGM2 (transglutaminase 2)
- TPO (thyroid peroxidase)
- VDR (vitamin D receptor)
- WG (Wegener granulomatosis)
